Organism: Homo sapiens
Source: Harmonizome dataset GeneRIF Biological Term Annotations
Set type: biological term
Association: gene-biological term associations from literature-supported statements describing functions of genes
Measurement: association by literature curation

Genes (58):
ABCA4, AFP, AGO2, BAG1, BCL2, CBS, CDH1, COL2A1, CREB1, CTNNB1, CTNNBIP1, CX3CR1, CXCL1, EGFR, FOXQ1, GATA4, GSN, HIF1A, IGF1, IGF2, IL13, IL6, KLF5, MAPK1, MAPK3,
MX1, NCAM1, NFAT5, NFYA, NFYC, PARP1, PDK1, PLAG1, POU1F1, POU2F3, PPARG, PROP1, PTEN, PTPRK, RELA, RUNX1, S1PR1, SMAD2, SMAD3, SP1, SP3, SUMO1, TBX5, TGFB1, TH,
TP53, TP53BP2, TP73, VCAN, VEGFA, WWOX, ZEB1, ZEB2

Gene list: transactivating
